# Progressive Cgvhd

Organism: Homo sapiens
Source: Harmonizome dataset DisGeNET Gene-Disease Associations
Set type: disease
Association: gene-disease associations curated from genetic association studies
Measurement: genetic association by data aggregation from genome-wide association and other genetic association studies

Genes (340):
ABCB1, ABL1, ACTN4, ADAM17, ADAMTS13, AFP, AGR2, AKT1, ALB, ALCAM, ALK, ALLC, ALMS1, ANGPT2, ANKRD36B, APCS, APOE, APP, AR, AREG, ARHGEF5, ARR3, ARRB1, ATF7IP, ATM,
ATN1, ATXN1, AVP, AZIN2, B2M, BACE1, BCL2, BCL2L11, BCR, BDNF, BID, BIRC3, BIRC5, BMPR2, BRAF, BRCA1, BTK, CACNA1H, CALCA, CASR, CCDC54, CCL18, CCL19, CCL2, CCL4,
CCL5, CD1B, CD247, CD274, CD38, CD74, CDA, CDK4, CDK9, CDKN2A, CEACAM5, CEBPD, CENPC, CFH, CFHR1, CFHR5, CH25H, CHGA, CHI3L1, CHPT1, COX8A, CRH, CRP, CSF2, CTNNB1,
CXADR, CXCL10, CXCL13, CXCL8, CXCL9, CYCS, CYP17A1, CYP2A6, DCX, DDT, DHDDS, DKK1, DLL4, DNAJB9, DSC3, DVL1, DVL2, DVL3, EGF, EGFR, EIF2AK1, ELK3, ELN, ENO1, EPHB1,
ERBB2, ERBB3, ERCC1, ESR1, F2, FBN1, FBXW11, FCGR3A, FCGR3B, FCMR, FES, FEV, FGF23, FGFR3, FHIT, FLT3, FLT3LG, FOLH1, FXN, GADL1, GDF15, GEM, GFAP, GGT1, GGTLC3,
GINS2, GLA, GLI1, GNA12, GP2, GPT, GRN, GSTP1, HAVCR1, HAVCR2, HBB, HDAC4, HGF, HIF1A, HIPK2, HLA-A, HLA-B, HLA-C, HLA-DQB1, HLA-DRB1, HLA-E, HLA-G, HMGB1, HPR, HPRT1,
HRAS, HSD17B2, HSPA5, IDH1, IFNG, IFNGR1, IFNGR2, IGF1R, IGH, IL10, IL15, IL15RA, IL17F, IL18, IL1A, IL1B, IL1R1, IL1RN, IL2, IL23A, IL32, IL4, IL4R, IL6, ING4,
IRF1, ITGA4, ITIH4, KDR, KITLG, KLF2, KLK3, KLK6, KRAS, KRT10, KRT20, LAG3, LBR, LCN2, LEP, LEPR, LOC102723407, LOC102724971, MAP2K7, MC1R, MCL1, MDC1, MDM2, MEF2C, MEFV,
MIA, MLH1, MMP2, MMP8, MMP9, MRC1, MS4A1, MSLN, MT-CO2, MTX1, MUC1, MUC5B, MXI1, MYC, MYCN, MYOM2, NANOS2, NCAM1, NFKB1, NFKBIA, NLRP1, NLRP5, NOD2, NOS2, NOTCH1,
NR1H3, NR1I3, NRAS, NTRK1, OSM, PAH, PDGFRB, PDLIM7, PDPN, PECAM1, PGR, PIK3CA, PIK3CB, PIK3CD, PIK3CG, PIN1, PKD1, PLCE1, PLP1, PMP22, PMS2, PNPLA3, POMC, PPIA, PRDX5,
PRKAR1A, PRL, PROM1, PSEN1, PTGS2, PTPRC, RAD51, RAPGEF5, RBBP8, RELB, RET, RIPK3, ROR1, RTEL1, S100A14, S100A7A, S100B, SCO2, SCT, SDC1, SDHD, SELE, SERPINA1, SERPINB2, SERPINE1,
SETD2, SF3B1, SFTPD, SH3BP4, SLC26A3, SLC35B2, SLC6A2, SMPD1, SMUG1, SOD1, SPA17, SPG7, SST, SSTR2, STAT3, STMN1, STS, SYK, TAC1, TBC1D9, TBX5, TEK, TENM1, TENM2, TF,
TG, TGFA, TGFB1, TGFB2, TH, TIMELESS, TIMM17A, TIMP2, TK1, TLR1, TNF, TNFRSF17, TNFRSF25, TP53, TPI1, TPM3, TRAF6, TRIM13, TRPC5, TRPV1, TSPO, TTR, TUBB4A, TYMP, TYMS,
TYR, UBE2B, VCP, VEGFA, VEGFD, VSIR, VWF, WIF1, WIPF3, WNT5A, XIAP, ZAP70, ZAR1, ZFP36, ZNF654

Link: https://www.disgenet.org/browser/0/1/0/C3539781
